Disease: axial spondylometaphyseal dysplasia
Species: Drosophila melanogaster
Database: Alliance of Genome Resources disease annotations
Description: A spondylometaphyseal dysplasia characterized by postnatal growth failure, metaphyseal changes of truncal-juxtatruncal bones, and retinal abnormalities that has material basis in homozygous or compound heterozygous mutation in the CFAP410 gene on chromosome 21q22.3.
Identifier: DOID:0112299
Synonyms: SMDAX; SMD, axial; spondylometaphyseal dysplasia, axial
Parent terms: is a autosomal recessive disease; is a spondylometaphyseal dysplasia
Evidence codes: IEA electronic annotation

Associated genes (2):
- CG14995 (uncharacterized protein): implicated via orthology, IEA based on CFAP410 (Hsa)
- CG15208 (uncharacterized protein): implicated via orthology, IEA based on CFAP410 (Hsa)
